# Samd5

Organism: Mus musculus
Source: miEAA, NPInter mature

microRNAs (10):
mmu-miR-122-5p mmu-miR-128-3p mmu-miR-207 mmu-miR-324-3p mmu-miR-370-3p mmu-miR-378a-3p mmu-miR-382-3p mmu-miR-496a-3p mmu-miR-669h-3p mmu-miR-719
